Disease: eye disease
Species: Rattus norvegicus
Database: Alliance of Genome Resources disease annotations
Description: An eye and adnexa disease that is located in the eye.
Identifier: DOID:5614
Synonyms: eye diseases; eye disorder
Parent terms: is a sensory system disease
Child terms with annotated genes: Cogan syndrome (2); agenesis of corpus callosum, cardiac, ocular, and genital syndrome (1); corneal disease (113); leprosy (20); amblyopia (5); microphthalmia (44); lens disease (166); scleral disease (3); globe disease (5); ocular motility disease (74); visual pathway disease (45); lacrimal apparatus disease (81); blindness (53); Marfan syndrome (25); glaucoma (136); optic nerve disease (194); pupil disease (6); uveal disease (191); conjunctival disease (59); eyelid disease (73); retinal disease (604); ocular hypotension (1); fundus dystrophy (212); Vision Disorders (85); eye adnexa disease (82); Eye Manifestations (1); Ocular Neovascularization (8); Hereditary Eye Diseases (399); Eye Neoplasms (40); Eye Hemorrhage (1); Eye Infections (24); Eye Abnormalities (141); ocular hypertension (148); orbital disease (82); vitreous disease (19); toxocariasis (1); eye degenerative disease (355); refractive error (56)
Further genes annotated only to more specific terms: 1358
Evidence codes: IDA direct assay; IEA electronic annotation; IEP expression pattern

Associated genes (36):
- Il10 (interleukin 10): implicated, IDA PMID:22553604
- Col2a1 (collagen type II alpha 1 chain): implicated via orthology, IEA based on COL2A1 (Hsa)
- Il18 (interleukin 18): implicated via orthology, IEA based on IL18 (Hsa)
- Rgs9 (regulator of G-protein signaling 9): implicated via orthology, IEA based on RGS9 (Hsa)
- Col5a2 (collagen type V alpha 2 chain): implicated via orthology, IEA based on COL5A2 (Hsa)
- Eya3 (EYA transcriptional coactivator and phosphatase 3): implicated via orthology, IEA based on eya (Dme)
- Eya4 (EYA transcriptional coactivator and phosphatase 4): implicated via orthology, IEA based on eya (Dme)
- Stra6 (signaling receptor and transporter of retinol STRA6): implicated via orthology, IEA based on STRA6 (Hsa)
- Tlr3 (toll-like receptor 3): marker via orthology, IEA based on TLR3 (Hsa)
- Fgfr1 (Fibroblast growth factor receptor 1): implicated via orthology, IEA based on FGFR1 (Hsa)
- Tlr4 (toll-like receptor 4): marker via orthology, IEA based on TLR4 (Hsa)
- Rbp4 (retinol binding protein 4): implicated via orthology, IEA based on RBP4 (Hsa)
- Timp3 (TIMP metallopeptidase inhibitor 3): implicated via orthology, IEA based on TIMP3 (Hsa)
- Fbxw11 (F-box and WD repeat domain containing 11): implicated via orthology, IEA based on FBXW11 (Hsa)
- Mthfr (methylenetetrahydrofolate reductase): implicated via orthology, IEA based on MTHFR (Hsa)
- Tnf (tumor necrosis factor): marker via orthology, IEA based on TNF (Hsa)
- Il1rn (interleukin 1 receptor antagonist): marker via orthology, IEA based on IL1RN (Hsa)
- Mmp19 (matrix metallopeptidase 19): implicated via orthology, IEA based on MMP19 (Hsa)
- Myrf (myelin regulatory factor): implicated via orthology, IEA based on myrf (Dre)
- F2 (coagulation factor II, thrombin): implicated via orthology, IEA based on F2 (Hsa)
- Col18a1 (collagen type XVIII alpha 1 chain): implicated via orthology, IEA based on COL18A1 (Hsa)
- Pax6 (paired box 6): implicated via orthology, IEA based on PAX6 (Hsa) | implicated, IDA PMID:9247338
- Pparg (peroxisome proliferator-activated receptor gamma): marker, IEP PMID:24194635
- Ctns (cystinosin, lysosomal cystine transporter): implicated via orthology, IEA based on CTNS (Hsa)
- Il1b (interleukin 1 beta): implicated via orthology, IEA based on IL1B (Hsa)
- Neo1 (neogenin 1): marker, IEP PMID:21887516
- Tlr2 (toll-like receptor 2): marker via orthology, IEA based on TLR2 (Hsa)
- Ndp (norrin cystine knot growth factor NDP): implicated via orthology, IEA based on NDP (Hsa)
- Rp1l1 (RP1 like 1): implicated via orthology, IEA based on rp1l1a (Dre)
- Rgma (repulsive guidance molecule BMP co-receptor a): marker, IEP PMID:21887516
- Fgf2 (fibroblast growth factor 2): marker, IEP PMID:15273655
- Hk1 (hexokinase 1): implicated via orthology, IEA based on HK1 (Hsa)
- Eya2 (EYA transcriptional coactivator and phosphatase 2): implicated via orthology, IEA based on eya (Dme)
- Eya1 (EYA transcriptional coactivator and phosphatase 1): implicated via orthology, IEA based on eya (Dme)
- Cimip3 (ciliary microtubule inner protein 3): implicated via orthology, IEA based on CIMIP3 (Hsa)
- Sox2 (SRY-box transcription factor 2): implicated via orthology, IEA based on SOX2 (Hsa)
